Phenotype: adult antennal lobe projection neuron VA3 adPN
Species: Drosophila melanogaster
Database: FlyBase phenotype annotations (phenotypic class, or the anatomical structure affected)
Description: Adult uniglomerular antennal lobe projection neuron from the ad neuroblast lineage with dendrites that mainly innervate antennal lobe glomerulus VA3. This is the fifth cell type to be generated post-embryonically by neuroblast ALad1 (Yu et al., 2010). There are around two of these per hemisphere, they fasciculate with the medial antennal lobe tract and they are cholinergic (Bates et al., 2020).
Identifier: FBbt:00067356
Synonyms: mAPT (VA3); VA3 adPN; VA3_adPN
Parent terms: is a adult olfactory projection neuron; is a antennal lobe projection neuron to mushroom body; is a adult antennal lobe projection neuron to lateral horn; is a adult cholinergic neuron; is a adult uniglomerular antennal lobe projection neuron adPN

Genes whose perturbation gives this phenotype (4):
- acj6 (abnormal chemosensory jump 6): acj6<6> (somatic clone) PMID:17276922
- ems (empty spiracles): ems<3> (somatic clone) PMID:18550709
- SMC1 (Structural maintenance of chromosomes 1): SMC1<LL01162> (somatic clone) PMID:18267091
- tup (tailup): tup<isl-1> (somatic clone) PMID:17276922; tup<1> PMID:17276922
